Organism: Homo sapiens
Source: miEAA, NPInter precursor

microRNAs (2):
hsa-mir-411, hsa-mir-320a

microRNA set: ATP1B3
